Organism: Homo sapiens
Source: Gene Ontology annotations
Aspect: biological process
Further genes annotated only to more specific terms: 4823
Evidence codes: IEA electronic annotation; ISS sequence or structural similarity; NAS non-traceable author statement; TAS traceable author statement

Genes annotated directly (12):
- SNTG1 (syntrophin gamma 1): involved in, TAS PMID:10747910
- NRG1 (neuregulin 1): involved in, TAS PMID:17432114
- ANG (angiogenin): involved in, NAS PMID:10103013
- CCL16 (C-C motif chemokine ligand 16): involved in, TAS PMID:9642106
- OIP5 (Opa interacting protein 5): involved in, NAS PMID:9466265
- KREMEN1 (kringle containing transmembrane protein 1): involved in, TAS PMID:11267660
- NF1 (neurofibromin 1): involved in, ISS
- TRIP10 (thyroid hormone receptor interactor 10): involved in, NAS PMID:9210375
- CCL19 (C-C motif chemokine ligand 19): involved in, TAS PMID:9153236
- ENPP5 (ectonucleotide pyrophosphatase/phosphodiesterase family member 5): involved in, ISS; IEA
- GJD3 (gap junction protein delta 3): involved in, TAS PMID:12154091; IEA
- CCL18 (C-C motif chemokine ligand 18): involved in, TAS PMID:9192897

Genes annotated directly: involved in, IEA (80):
- LTB (lymphotoxin beta)
- TSHB (thyroid stimulating hormone subunit beta)
- RAB11FIP2 (RAB11 family interacting protein 2)
- GJB6 (gap junction protein beta 6)
- DLL1 (delta like canonical Notch ligand 1)
- EDA (ectodysplasin A)
- KIR3DP1
- TNFSF13B (TNF superfamily member 13b)
- LHB (luteinizing hormone subunit beta)
- KIR3DL3
- GJA10 (gap junction protein alpha 10)
- FREM1 (FRAS1 related extracellular matrix 1)
- CGB3 (chorionic gonadotropin subunit beta 3)
- FREM2 (FRAS1 related extracellular matrix 2)
- GJA5 (gap junction protein alpha 5)
- CPE (carboxypeptidase E)
- LTA (lymphotoxin alpha)
- TSPAN32 (tetraspanin 32)
- GJB2 (gap junction protein beta 2)
- CGB7 (chorionic gonadotropin subunit beta 7)
- NOS1 (nitric oxide synthase 1)
- GPR176 (G protein-coupled receptor 176)
- EFNA5 (ephrin A5)
- CRB1
- TNFSF10 (TNF superfamily member 10)
- GJB7 (gap junction protein beta 7)
- GJA9 (gap junction protein alpha 9)
- GJB1 (gap junction protein beta 1)
- TNFSF8 (TNF superfamily member 8)
- CACNA1D (calcium voltage-gated channel subunit alpha1 D)
- LOC128966728
- GJA8 (gap junction protein alpha 8)
- TNFSF15 (TNF superfamily member 15)
- TNF (tumor necrosis factor)
- ITGB4 (integrin subunit beta 4)
- ATP1A2 (ATPase Na+/K+ transporting subunit alpha 2)
- GJA4 (gap junction protein alpha 4)
- GPER1 (G protein-coupled estrogen receptor 1)
- CNR2 (cannabinoid receptor 2)
- GHRL (ghrelin and obestatin prepropeptide)
- CD40LG (CD40 ligand)
- TNFSF4 (TNF superfamily member 4)
- TNFSF14 (TNF superfamily member 14)
- NTRK3 (neurotrophic receptor tyrosine kinase 3)
- GHSR (growth hormone secretagogue receptor)
- TNFSF9 (TNF superfamily member 9)
- ADGRV1 (adhesion G protein-coupled receptor V1)
- CNR1 (cannabinoid receptor 1)
- CHRNA7 (cholinergic receptor nicotinic alpha 7 subunit)
- MLNR (motilin receptor)
- GJB4 (gap junction protein beta 4)
- GJD4 (gap junction protein delta 4)
- GJA3 (gap junction protein alpha 3)
- DLL4 (delta like canonical Notch ligand 4)
- FREM3 (FRAS1 related extracellular matrix 3)
- GJD2 (gap junction protein delta 2)
- SLC8A2 (solute carrier family 8 member A2)
- CHRNE (cholinergic receptor nicotinic epsilon subunit)
- TNFSF13 (TNF superfamily member 13)
- GJC2 (gap junction protein gamma 2)
- JAG1 (jagged canonical Notch ligand 1)
- GJB5 (gap junction protein beta 5)
- EFNA2 (ephrin A2)
- JAG2 (jagged canonical Notch ligand 2)
- FSHB (follicle stimulating hormone subunit beta)
- GJC3 (gap junction protein gamma 3)
- CGB2 (chorionic gonadotropin subunit beta 2)
- EFNA4 (ephrin A4)
- PTCHD1 (patched domain containing 1)
- SLC8A3 (solute carrier family 8 member A3)
- SLC8A1 (solute carrier family 8 member A1)
- TNFSF11 (TNF superfamily member 11)
- GJE1 (gap junction protein epsilon 1)
- CGB1 (chorionic gonadotropin subunit beta 1)
- GJC1 (gap junction protein gamma 1)
- FRAS1 (Fraser extracellular matrix complex subunit 1)
- GJB3 (gap junction protein beta 3)
- CHRNG (cholinergic receptor nicotinic gamma subunit)
- GJA1 (gap junction protein alpha 1)
- CHRNA1 (cholinergic receptor nicotinic alpha 1 subunit)

GO term: cell communication
Any process that mediates interactions between a cell and its surroundings. Encompasses interactions such as signaling or attachment between one cell and another cell, between a cell and an extracellular matrix, or between a cell and any other aspect of its environment.
Identifier: GO:0007154
Parent terms: is a cellular process
Child terms with annotated genes: signal transduction (4586); cell-cell signaling (719); axon target recognition (2); cell communication by chemical coupling (1); cell communication by electrical coupling (19); transmission of nerve impulse (39); extracellular matrix-cell signaling (4); cell communication involved in cardiac conduction (41)
